# HSF4 (heat shock transcription factor 4)

Organism: Homo sapiens
Source: DoRothEA, low-confidence levels D and E
Confidence scale: A (highest, curated) to E (lowest, predicted from motifs or co-expression)

Confidence E, positive mode of regulation (1034):
DUT, ART3, MROH7, HNRNPA2B1, APOBEC3B, MZF1, ACOT7, SLC27A3, CST4, BCORL1, FPGT-TNNI3K, CCDC154, C5orf58, CCNP, CHADL, RAB24, DCST2, PTPN11, TP53RK, NBPF20, ISYNA1, SRRM3, BAIAP2L2, GRAMD2A, PAN2,
HSPA4, HSBP1L1, PGAM5, CLK3, STX16, PDE4C, IL11RA, PCED1A, NDFIP2, KMT5C, KIFC3, HPN, VEGFB, CCDC183, CAPS, CYP2R1, DYNC1I2, ANKK1, SH2B1, RAC1, PDE6C, DENND6B, EZH1, C20orf204, TUBGCP6,
MRPL55, CDC123, TTLL3, CRACR2B, ABCD4, ACBD4, RDH16, PLA2G12B, COL6A1, FSBP, DCLK3, OSBPL3, SERINC4, HSPE1, SLC75A1, SARAF, CHUK, ZDHHC8, FBF1, PCDH15, TBC1D17, PRRT2, CLCN7, UBR4, GLT6D1,
NCF4, UAP1L1, CPLX1, P4HTM, IQSEC3, SLC25A29, CTNNA1, G2E3, PHF23, CD83, ZGLP1, BANF2, USP21, TMEM175, AJM1, HAGHL, SMIM12, RHBDD3, ZNF358, RGPD5, NME3, ATP11B, RASA4B, WHRN, PSME3,
GOLM1, PALLD, CPT1B, TMEM219, TRPM4, COPS7B, TMEM8B, GRK1, OR6C70, HSPB1, PHF8, CECR2, ROGDI, PSMD1, ENGASE, CAB39, EMC3, GARNL3, NTN5, RHOA, ZNF83, EFCAB12, LRRC7, CCER2, SLC17A7,
NFU1, CCT2, ADAMTS13, HNRNPK, CRYAB, MORF4L1, ZNF577, DPP7, BOLL, BAIAP3, NRAS, FHIP2B, NDUFV2, FAM107B, THSD4, SPDEF, LYVE1, ABCA7, OR2A14, CST1, SH3GLB2, TCF12, LCN6, RBBP9, SLC39A5,
ATP6AP1L, CATSPERH, CLASRP, LENG8, PRR14, S100A10, LPCAT4, PTPA, HLA-DPB1, LCN12, ALPK2, DRAM2, ZNF511, GNG7, DNAJA1, PPP2R2A, D2HGDH, DEF8, CNTN1, MRC1, METTL25B, MIB1, KIFBP, BCO2, STARD10,
DNAJB6, HLA-F, SCNN1D, CXXC1, TRRAP, HAAO, ADCK5, LTBP4, SCX, TSPOAP1, CRYGC, NDRG2, PTOV1, RAPGEF3, ABHD3, FAM229A, ADAM33, ITGAM, FAAH, PARP4, SHROOM1, MTMR7, DUOX1, FBXO24, UPK1A,
SYNC, RTN1, DPEP2, ZNF775, FTCD, MRPL48, SAFB2, PAXX, CCHCR1, OR11L1, CLDN5, RBM6, ANKRD45, NICN1, ZBED6, SLC67A1, PFKP, HLA-B, NCKIPSD, ZNF462, RNASE10, PIDD1, C16orf96, NINL, ROBO3,
IRF4, TP53I13, JMJD6, ORC5, DAZL, ANKRD23, RNF6, PTCH2, NNAT, KLC4, ARCN1, SERBP1, GLRX3, SMU1, CARD11, MATCAP1, SPTBN4, HPX, NRAP, CLDND2, QTRT1, DLG4, ABHD14A, TREX1, NBPF10,
BRICD5, C1QC, SCGB1C2, SELENBP1, NOP58, MTA1, PPP1R37, TNFRSF14, C20orf96, DDX39B, YJEFN3, CDK18, MRPL38, KIAA1755, TMEM145, METTL26, GTF2IRD2B, CCDC24, MDS2, C15orf40, GLI2, ZNF444, ZNF76, CFAP91, DOCK10,
TMEM95, MRPL3, GHDC, LOXHD1, VSTM2A, ACO2, FBXO44, CAPN10, SNED1, SGSM2, CST2, CFAP298, MKNK2, STK33, BGLAP, DBP, STK24, SLC22A17, C1orf146, NPIPA3, EXD3, ENTPD2, NEIL1, BEND7, PNISR,
TGFBR3, HSPE1-MOB4, YES1, UBE2F, LHX9, EPCAM, TRIM45, RNF207, ACD, ARHGDIG, SLC16A8, KATNAL2, TMEM74B, MAPRE1, LHX8, NUMBL, AP3B1, KLHL35, LIMCH1, DGCR6, MLLT6, GPR179, NAPSA, CCDC146, RAB31,
DHX58, DOC2A, SCRN2, IL31, AFG3L2, REX1BD, CKAP5, C1orf35, TAOK3, ANKRD10, CYP2B6, TMEM143, CLP1, SLC27A5, SRPRA, GPRC5B, ZNF766, HHAT, ASPA, PRSS53, PSMC1, GULP1, BRF1, PHF5A, TFAP2E,
ABTB1, SRSF5, NBPF9, CDK9, TMUB2, SAXO4, DPH1, TPCN1, ANO9, CYP19A1, MACROD1, PDZD2, JSRP1, STK25, ACIN1, DSCAML1, CFAP92, FH, ADORA3, MARCHF7, OBSCN, GABBR1, C1QTNF6, LARP1B, TTC39A,
MCMBP, CEP295, SNRNP70, EVL, ING5, LRRN2, SLC4A3, CYP27A1, NR1H3, SHMT2, HEXD, CCNL2, DHPS, WDR27, SHARPIN, ACTR3C, MLXIPL, CASR, METTL21A, CAPN3, TLE2, TEX29, PRKRIP1, NPHS1, PLAA,
FCRL1, EFHC1, IGSF8, KDM5A, CENPT, ARPC2, UCKL1, OSBPL7, BCAM, VXN, H2BC26, HSPA8, SLC5A3, FN3K, HSPD1, HOXA3, FKBP8, MNDA, CFHR3, PAGR1, NARS1, TSPAN10, WDR64, CARINH, SLC26A11,
UCHL1, MAT2A, C2orf92, ENO3, EPOR, KCND1, TAFAZZIN, BAG2, AGBL2, MAP4K4, SSBP4, USPL1, CDK5RAP3, SERHL2, AGER, GPT, EARS2, FGF17, ANKRD12, IRF8, CRK, HAT1, NFKBID, DAGLB, ASIC3,
TSPAN32, MAP3K12, UCN, SPATA20, RSRP1, VAMP1, MRPS6, NPIPB4, NRBP2, RUVBL1, CFD, NSUN6, ZNF688, PCK1, SLC2A4RG, SNRPN, CMIP, IRF3, ZDHHC11, NPDC1, DDX21, CHKB-CPT1B, PCSK9, BIVM, NLRP1,
DMRTB1, SAT2, ANKRD9, PLK2, PIAS2, SDR39U1, PJVK, YPEL4, PLD6, SSH3, ATP2C1, HMGN3, PRLR, TECTB, ODAD1, ALS2CL, TMEM63A, NPRL2, RCCD1, GDA, RHBDL1, CALN1, ABCA10, MPRIP, EIF4A2,
PARP12, HSPB2, TSHZ2, NTF4, REPIN1, GAMT, CDKL1, TRMT2A, MPND, PHF1, RBM5, MRNIP, AIMP2, CTSZ, GNPTG, SPIN2A, SEMA6C, INO80B, TRIM73, GSDMB, N4BP2L1, MESP1, FAAH2, SNHG28, ABHD1,
SERPINB8, VWC2L, AZIN2, TRIM7, PPP2R2C, RPP21, XPNPEP3, SMARCD3, POGZ, CAMKK2, STPG3, SLC45A4, GML, SPACA3, IBTK, TM2D3, TBCD, RHPN1, ZSCAN18, C6orf58, NR2F2, RNASET2, ANAPC2, GDPD3, SLC25A42,
CD164L2, ACTR3, LDLRAD4, CAP1, HIVEP3, HID1, ADAM11, GMPPA, PRR36, DHX8, TMEM42, CTSF, CDK10, LCAT, GBE1, KPNA2, POU6F1, KAT8, SSBP1, PABPN1, NOCT, MKNK1, CCL20, INO80E, IL17RC,
SPPL2B, MDH1B, DPPA5, SRRM2, TBX6, PACS2, RNASEH1, TNS2, TSBP1, WDR86, GNB3, RORA, OR52N5, NAALADL2, YWHAB, ACSBG2, TRA2B, U2AF1L4, RNF212, EIF4H, MISP3, SPACDR, ASPSCR1, RECQL5, IDUA,
RING1, GRTP1, ZDHHC18, GLI4, MORC4, YWHAQ, CUL1, PRRT1, ZNF205, MAPK8IP3, IZUMO4, ZFTRAF1, RBCK1, PRSS55, LTBP3, ARGLU1, SGSM3, CSNK2A1, ATG4B, TMEM120B, HSD11B1L, ZNF862, MAPK15, BAIAP2, SGMS1,
HSPH1, SBF2, ZNF875, ZNF385C, DSG1, FBXL8, DTX3, EEPD1, CCDC120, LRRC36, HDAC10, OXER1, FLYWCH1, OR13D1, IQSEC2, NBPF11, XPO1, PYROXD2, EPHX2, KIR2DL3, MAP4K2, UBFD1, PPM1N, METTL23, F8,
CCT4, SIGLECL1, STX12, HSD17B14, RCE1, ARMH1, TAF1C, ZNF404, C11orf91, TMEM91, PGAP2, STRAP, APTX, UBE3C, MIER2, EIF2D, ZDHHC11B, CDC42, CSAD, FAHD2B, SHFL, SLC25A27, CLEC4C, TRANK1, PTPN3,
EPCIP, DDX4, CROCC, SYMPK, RASGEF1C, VWA5B2, MYL12B, NAXD, GNA12, LINGO3, ZNF133, CPE, LONP1, BRSK1, AMY2B, OR6B3, ZNF692, DAAM2, MIB2, TAF5L, SIGIRR, SLC6A7, KAT2A, CDK11A, PRKCE,
ZC3H11D, SLC25A34, STAP2, AMT, EIF2B5, MEFV, MYOZ3, TEX2, ZNF436, CSNK1A1, ATG3, KCTD19, PDIA2, RBM23, PLGLB1, SMO, ATP8B4, SLC22A11, AAGAB, GAS6, UVSSA, FCGRT, CES4A, OPA1, HNRNPR,
PAPLN, ZNF814, MSANTD1, ZNF215, MYO15B, PPP1R3E, TRAPPC3L, ACADVL, FPGT, E4F1, PCBP4, GALT, HDAC6, CFC1B, CRTC1, NMNAT2, CNTRL, ANKZF1, CIB1, CFHR4, LRSAM1, JMJD7-PLA2G4B, GLP1R, AHSA2P, HYI,
AHRR, LTC4S, MORF4L2, GUCY2F, FKTN, IFT172, NOXA1, LRRC73, GDPD5, PHPT1, MYO15A, CCDC125, CCDC74B, ZNF764, DNASE1L2, CA11, RGL2, RBM33, RBM47, SENP1, PIGZ, CRYZ, WDR6, SPAG8, PSMD7,
DUSP10, THBS3, TCEA3, TELO2, ANKS3, GSTM2, LCP1, UQCC1, PNMA8A, CFAP70, EGFL7, PRSS50, SLC27A1, ACTR2, MUS81, FBXO15, TDRD10, FHIT, MYO6, MST1, KLHL17, PRR4, ACAP3, STK36, POLA2,
APBB3, SMPD3, NPR3, DOCK6, RFPL3S, HLA-G, DGAT1, NCOA5, G3BP1, CDV3, NISCH, HIKESHI, TWIST2, DXO, ATF6, NSA2, MAMDC4, FZR1, ADGRB1, BRAT1, CALML6, AAAS, TRDMT1, ACHE, BMP8A,
TCEA2, ATP6V1B1, DDX1, ITGA2B, SEPTIN4, PLA2G6, ATG16L2, LCN10, KNTC1, CCDC159, MSANTD2, SMAD3, OCIAD1, DNAH17, NXT2, RAD51, NAA11, CASP9, ZNF839, CC2D1A, CRHR2, ANO4, LIG1, STKLD1, COMMD3,
KPNB1, SLC9A3, ATP1B2, AFMID, TUBG2, VPS8, PARP10, NOMO2, NFATC3, EMSY, BECN1, HACD4, SRL, KIF26B, SH3GLB1, GGT7, GFM1, CBX3, QPRT, TSNARE1, PCSK4, DNAJC4, RGS11, ACACB, TEKTIP1,
SLC38A10, SERPINH1, HEMK1, TMEM178A, SNAP23, PPP2R3B, YARS1, ADGRL2, SLC35E2B, SIN3B, AP1G2, CTBP1, KDM2A, FOXJ1, KRT8, PRRG3, WDR59, PRSS45P, CACNA1A, TRIT1, NFATC4, CLU, TNK2, RHOT2, NPEPL1,
TNRC6C, RGS6, MAP2, WBP1, SLC28A1, INPP5E, PECAM1, HIF1A, MAPK12, HSP90AA1, ZNF273, ZNF280D, DEPDC5, CCDC180, PRICKLE4, OSBPL8, KLHL3, LEAP2, IL18BP, ARHGEF1, DGKE, FRMD4B, MYH7B, TNFRSF25, KIFC2,
LMNTD2, FAM50A, C17orf67, PPOX, CFC1, XRCC5, RFNG, HYPK, FCSK, CDC37, DPH7, PTDSS2, SLC16A11, FRMD8, LRRD1, TNFRSF1B, NLRP3, MMP11, ARHGAP33, NOL3, ZBTB7C, TBKBP1, MGA, FAM193B, IER5,
SLC5A2, KIAA0232, GLIS3, PNPLA7, MRPL41, CCNY, VKORC1, CEACAM20, RXRB, PEMT, LCE1F, SEC31B, DTX4, PLEKHG5, GGT1, TAF7L, APOBEC4, CYB5R3, LUC7L, DNAJB5, ANKRD24, ABCA3, ECHDC2, IQCJ, CEP128,
JAK3, ATP2B3, TF, INTS11, RIMBP2, CCS, STIP1, RNF40, MUTYH, POMT1, VCP, HMOX1, SLC7A1, SCGB1C1, YPEL3, DNASE2B, POLL, HAUS5, AP4M1, ENPP6, FAM3A, AKT2, TMEM240, MAP1LC3A, WDR97,
PLCB4, CHKB, MROH1, LRRC75B, RNF208, GNB1, MYCBPAP, NBL1, PWP1, TIMM21, CPEB1, TSKS, NBPF14, RALGDS, APOB, PRAMEF4, COL4A5, SSPOP, SLC25A37, SHC2, BCL7C, CYP51A1, RAD23B, PDE11A, WDFY4,
XRCC6, CCDC78, CHMP4B, KCNH2, AGT, CCDC47, STAG2, NOP53, IQCJ-SCHIP1
